Gene set: t66-lung_male_2w
Species: Rattus norvegicus (genes given as human orthologs)
Database: Harmonizome dataset MoTrPAC Rat Endurance Exercise Training
Description: rat tissue sample identified by [tissue]_[sex]_[age in weeks] (Molecular Transducers of Physical Activity Consortium)
Set type: tissue sample
Association: gene-tissue sample association by differential expression of gene across tissue samples
Measurement: gene expression by RNA-seq

High expression (4):
GPR68, SUSD2, GALNT14, ITPRIP

Low expression (3):
FAM131A, NDUFA1, CD276
